# GR-127935

Organism: Homo sapiens
Source: DSigDB
Evidence: Therapeutic Target Database

Inhibitor (5):
- HTR1A (5-hydroxytryptamine receptor 1A)
- HTR1B (5-hydroxytryptamine receptor 1B)
- HTR1D (5-hydroxytryptamine receptor 1D)
- HTR2A (5-hydroxytryptamine receptor 2A)
- HTR2C (5-hydroxytryptamine receptor 2C)
